# GO0005741 mitochondrial outer membrane

Organism: Homo sapiens
Source: miEAA, miRWalk GO mature

microRNAs (158):
hsa-miR-19b-1-5p, hsa-miR-218-5p, hsa-miR-125a-5p, hsa-miR-876-3p, hsa-miR-34c-5p, hsa-miR-324-5p, hsa-miR-195-5p, hsa-let-7e-5p, hsa-miR-92a-3p, hsa-miR-27a-3p, hsa-miR-193a-3p, hsa-miR-630, hsa-miR-99a-5p, hsa-miR-100-5p, hsa-miR-10b-5p, hsa-miR-92b-3p, hsa-miR-130b-5p, hsa-miR-24-2-5p, hsa-miR-32-5p, hsa-miR-101-3p, hsa-miR-494-3p, hsa-miR-877-5p, hsa-miR-34b-3p, hsa-miR-130b-3p, hsa-miR-335-5p,
hsa-miR-423-3p, hsa-miR-491-5p, hsa-miR-125b-5p, hsa-miR-148b-5p, hsa-miR-148a-3p, hsa-miR-186-3p, hsa-miR-29b-3p, hsa-miR-1-3p, hsa-miR-429, hsa-miR-191-5p, hsa-miR-182-5p, hsa-miR-28-3p, hsa-miR-200b-3p, hsa-miR-629-3p, hsa-miR-652-3p, hsa-miR-30e-3p, hsa-miR-30b-5p, hsa-miR-30a-5p, hsa-miR-30c-5p, hsa-miR-124-3p, hsa-miR-206, hsa-miR-18a-5p, hsa-miR-34b-5p, hsa-miR-378a-3p, hsa-let-7f-5p,
hsa-miR-132-3p, hsa-miR-181a-5p, hsa-miR-15b-5p, hsa-miR-455-3p, hsa-miR-96-5p, hsa-mir-491, hsa-miR-340-5p, hsa-miR-25-3p, hsa-miR-21-5p, hsa-miR-370-3p, hsa-miR-483-3p, hsa-miR-140-3p, hsa-miR-877-3p, hsa-miR-181c-5p, hsa-miR-99b-5p, hsa-miR-215-5p, hsa-let-7c-5p, hsa-miR-148b-3p, hsa-miR-149-5p, hsa-miR-504-5p, hsa-miR-29c-3p, hsa-miR-145-5p, hsa-miR-760, hsa-miR-24-3p, hsa-miR-185-5p,
hsa-miR-505-3p, hsa-miR-26b-5p, hsa-miR-153-3p, hsa-miR-222-3p, hsa-miR-1226-3p, hsa-miR-7-5p, hsa-miR-661, hsa-miR-518a-5p, hsa-miR-196b-5p, hsa-miR-16-5p, hsa-miR-892b, hsa-miR-30d-5p, hsa-miR-342-3p, hsa-miR-192-5p, hsa-miR-512-5p, hsa-miR-29a-3p, hsa-miR-18a-3p, hsa-miR-204-5p, hsa-miR-1260b, hsa-miR-1296-5p, hsa-miR-320a-3p, hsa-miR-186-5p, hsa-miR-106a-5p, hsa-miR-22-5p, hsa-miR-1229-3p,
hsa-miR-505-5p, hsa-miR-196a-5p, hsa-miR-615-3p, hsa-miR-3679-3p, hsa-miR-144-3p, hsa-miR-193b-3p, hsa-let-7f-2-3p, hsa-miR-19b-3p, hsa-miR-1301-3p, hsa-miR-23b-3p, hsa-miR-122-5p, hsa-miR-143-3p, hsa-miR-582-5p, hsa-miR-103a-3p, hsa-miR-484, hsa-miR-181d-5p, hsa-miR-128-3p, hsa-miR-34a-5p, hsa-miR-296-3p, hsa-miR-940, hsa-miR-744-5p, hsa-miR-22-3p, hsa-miR-197-3p, hsa-miR-133b, hsa-miR-181b-5p,
hsa-miR-98-5p, hsa-miR-93-3p, hsa-let-7g-5p, hsa-miR-296-5p, hsa-miR-375-3p, hsa-miR-421, hsa-miR-449a, hsa-miR-9-5p, hsa-miR-20a-5p, hsa-miR-31-5p, hsa-miR-17-5p, hsa-let-7b-5p, hsa-miR-10a-5p, hsa-miR-331-3p, hsa-miR-136-5p, hsa-miR-26a-5p, hsa-miR-320c, hsa-miR-451a, hsa-miR-3619-5p, hsa-miR-133a-3p, hsa-miR-221-3p, hsa-miR-365a-3p, hsa-miR-200c-3p, hsa-let-7a-5p, hsa-miR-19a-3p,
hsa-miR-146a-5p, hsa-miR-155-5p, hsa-let-7d-5p, hsa-miR-151a-3p, hsa-miR-330-5p, hsa-miR-224-5p, hsa-miR-15a-5p, hsa-miR-93-5p
